Organism: Homo sapiens
Source: ChEA3 tissue library, upper GI
Content: genes co-expressed with the factor in samples of this tissue

Co-expressed genes (300):
SSTR1, MYRIP, VSIG1, IGHV3-23, TFF2, TMPRSS6, CH17-60O17.7, TMEM86B, ANXA10, QSOX1, TMEM87B, DUSP4, ABC13-47488600E17.1, IGKV1-9, ELAPOR1, RP11-198M15.1, TSPAN8, SLC9A2, NUDT19P5, ZNF209P, IGHV3OR16-13, SYCE1, LONRF2P2, GTF2IP3, HNRNPMP1,
RP11-341D18.5, CTB-187L3.1, RP11-259G18.1, RHPN2, GOLM1, AC027612.4, TATDN2P2, RP13-383K5.4, CTSE, VSIG2, CEACAM3, RP11-557J10.3, AC005795.1, H2AC7, FRG1FP, INSL3, CTC-429P9.4, TSPAN15, UQCRFS1P1, RP5-875O13.7, RP1-47A17.1, DPH3P1, TMEM181, SYPL2, CMTM4,
ABHD2, ARPC4-TTLL3, PBX2P1, DENND11, ATP5F1AP2, SLC25A1P5, ALPK3, VSIG8, RP11-51L5.7, CLDN18, RFLNA, CTD-2370N5.3, KCNQ1, CIBAR1P1, MGAT5, GPRC5C, F5, CCDC85C, PSCA, MAST3, ARHGEF37, MYRF, TMEM217, TRAK1, GFI1,
FA2H, RP11-10G12.2, ADAM8, IGKV1-12, MGAT4B, AKR1C3, IGHD, TMEM94, IL6STP1, PEBP4, SLC60A1, RP3-468K18.7, SLC4A4, SLC2A3P1, AHCYL2, DNASE1L2, ASB1, GDF9, BIRC3, PSD4, ASAP2, IFNLR1, PDILT, HMGCS2, SIDT2,
ACSL5, TNFRSF17, RDH12, BMP2, SLC45A3, C2CD4B, SLC5A5, TPM3P6, CAPN13, STAG3L1, B4GALNT3, AL135787.1, TMPRSS3, RNF128, GBA2, TFCP2L1, LYZ, MEPCE, SEL1L3, GDF15, TRIM25, GATA4, ALDH1A1, TMPRSS2, ATP8B1,
AKR7A3, SLC44A4, ZSCAN20, EIF2AK3, RP11-497H16.8, RAB11FIP4, DUOXA2, RETSAT, CASTOR2, ST6GALNAC1, TAGLN2P1, INSIG1, PROCA1, TFF1, MAST1, RPRD2, TGFBRAP1, SOWAHB, ADH1C, GKN2, CBLIF, CTSD, SHROOM3, PSAPL1, ST18,
GATA6, SGPP2, TPSB2, CYSTM1, STARD10, MUC1, TEX2, VILL, SPPL2B, AC009299.5, IHH, DENND2D, SPATA31H1, GALNT12, PLS1, PCDHB9, EEIG1, RP11-152F13.13, MCTP1, B3GNT3, SULT1C2, ITPKA, MUC5AC, CYP2S1, C6orf62,
PLEKHB2, GALNT10, ATP4A, FAM107B, GCNT3, TPSAB1, ABCC3, UNC5CL, IMPDH1P10, RAP1GAP2, SLC27A3, KLHL36, CFB, C1orf116, MLPH, SLC41A1, PIM3, TMEM198B, PRR15L, LCN10, TMEM238L, SPDEF, MAPK14, MMP24OS, CHGA,
MUCL3, PTGER4, TBC1D13, CA2, STK16, FZD5, AC234582.1, MUC6, SLC9A3, MAPK13, CYP2AB1P, DUOX2, FER1L6, HIGD1A, NTN4, SERPINA4, ATP4B, SLC12A2, MOB3A, MGRN1, APOL1, TBC1D16, CARMIL1, BNIP5, CHRDL2,
RPL6P27, CIAPIN1, JADE2, WDR6, CLCNKA, SKIC2, EZR, EFCAB14, BEND3, WFDC11, KLHL11, C3orf52, CTD-2192J16.20, CARNS1, IKZF1, SMPD1, DOP1B, CTD-2561J22.2, ERGIC1, BACE2, ADAM9, GPX2, MGAT3, ITPR3, CPA2,
FOXP4, LRIG1, SLC38A11, SIK3, PIP5K1B, ITGB3, RDH10, MAPKAPK2, TCIRG1, PLEKHH1, SLC41A2, PROM1, ARHGEF2, PTPRH, TRNP1, ITGAL, TM4SF5, IGHV4-28, ADCY6, TRAF4, TRIM50, SRP68, RPS4XP22, GHDC, SPN,
SH2B1, AFTPH, ADIPOR2, PRR12, HNF1A, TXNDC5, SLC4A2, INAVA, RASA4CP, PDIA3P1, SLC44A3, ZGPAT, CD164, AKAP5, BTG2, SPATA13, SLC6A6, ACER2, SECTM1, DGKD, PLXNB2, DAB2IP, H4C16, MMP15, GPRC5B

Transcription factor: FOXA3 (forkhead box A3)
